LEUTX (leucine twenty homeobox)
Homo sapiens, ChEA3 tissue library, pancreas

Content: genes co-expressed with the factor in samples of this tissue

Co-expressed genes (300):
PRAMEF13, OR8G7P, RP11-432M8.11, FAM90A27P, MBD3L2, TRIM43CP, SSU72L4, LRRC17, OR6K6, TRIM64C, TRIM49C, PRAMEF12, NPY2R, RP13-177J6.3, TRIM49D1, CT45A9, TRIM51BP, SSU72L2, SLC32A1, FAM27E4, RP11-321E2.13, SSU72L6, RP11-432M8.9, MBD3L3, UBTFL2,
UBTFL7, PRAMEF33, RP11-321E2.10, OR52X1P, TRIM49, PRAMEF36P, LRRC53, ABCB10P3, RP11-735A19.2, EPHA3, FGF1, NDUFA12P1, TRIM51CP, PRAMEF34P, RP11-432M8.16, FBN1, UBTFL1, OR4F14P, ELSPBP1, EXTL1, TRIM51G, MTND6P10, CD248, RP11-138A23.1, FAM90A28P,
PRAMEF11, IGFL3, HSPA2, ADAMTS18, RP11-288D15.1, IGKV1OR22-1, LRRN2, TRIM43, RP11-589F5.4, TRAV7, TRIM53CP, TRIM77, LIPG, LEFTY2, PRAMEF8, RP4-666O22.3, RP11-432M8.17, GIP, MMP16, SDR42E1P5, PRAMEF4, RP11-142I2.1, GLP2R, COL11A2P1, RP11-21C4.5,
PRAMEF25, AL590763.16, MTCO3P7, OFD1P7Y, UBQLN1P1, RP11-157L3.6, PYY, NPFFR2, ADAMTS16, RP1-21P18.1, ISLR, RP11-16F15.4, FN1, CBLL2, RP11-456A14.1, EIF2AP4, TAC3, ACKR2, RP11-402P6.5, RP11-113D19.9, SNX18P14, MDM2, RP11-1396O13.13, RCC2P5, RP1-232L24.5,
DNAJC22, PRAMEF15, RP11-436P7.2, COX6CP7, OR4C4P, RP11-216M21.1, OR51C1, MTND1P3, COX5BP2, CYMP, CST9, SSX3, OR4A5, RP11-812E19.5, RP11-1299A16.1, CTC-421K24.1, RP11-589F4.2, DCLK3, RP11-22N12.2, RP11-60E8.3, RND1, OR52M1, OR2S2, RP11-432M8.8, AGKP1,
EIF4BP5, FABP5P5, OR5T1, RP11-111A24.1, RP11-214K3.5, RP11-215G15.4, RPL29P32, TRHR, OR5W2, SSTR2, PABPC1P12, OR4Q2, AQP7P4, CSRP2, RP11-287F9.1, ADAM12, TPMTP3, OR8G2P, RP11-15E18.3, TECTB, TRH, RP11-583F24.3, SSU72L1, GLIPR2, RP11-642E20.5,
UBQLN3, ARL2BPP8, RP11-944L7.6, ABCB10P1, ADAM19, VN1R78P, TGFBI, VN1R76P, NPPB, OR8B2, CTD-2027I19.2, SPACA1, HM190170.1, RP11-104H15.12, RP11-467I20.4, OR5B3, SPRING1, PRAMEF27, FAM47DP, GARS1P1, RP11-432M8.15, IMP3P1, CNTNAP2, RP11-340C20.3, MTND1P7,
CTB-179I1.1, NUAK1, TRIM49D2, OR10U1P, KRTAP25-1, XKRYP1, XKRYP2, OR2T35, RP11-379K17.2, OR51T1, INHBE, OR10R1P, KRT17P5, APELA, FKBP1AP2, RP11-927P21.6, SALL1P1, MTND3P16, RP11-486O13.3, TEKTL1, CDH13, ITGA11, RP11-349F21.1, LOX, RP11-494I9.1,
CST11, VGLL3, GTF3AP2, RP11-587P21.1, RP11-298E10.1, RUNX1T1, RPL7P57, RP4-560B9.5, BIN2P1, COL5A1, RP11-568G11.5, RP11-321E2.6, CLCNKB, SSU72L5, RP11-249L21.2, OR4C13, SNRPGP11, MTCYBP2, AADACL4, RBM22P6, SMG1P4, FRG2LP, PRAMEF14, MROH4P, HSPD1P18,
SPARC, TFAP2D, NNAT, SNRPCP18, RP11-25D10.2, OR8H1, MTRNR2L6, OR13Z1P, COL1A2, NXF5, TRBV23OR9-2, NXF4, IGLVI-42, RP11-505O17.1, GOLGA6D, POSTN, RP11-613F22.7, PAMR1, OR5D15P, OR2B4P, TEX28, PRB2, SYF2P2, XXYAC-YR12DB5.1, COL4A2,
FRMPD2, TMEM95, CYCSP41, AC136616.1, OPN1MW3, DPYSL3, OR8D2, RP11-153M7.3, TRIM80P, OR2T27, RP11-332P22.2, ECM1P2, FAM166AP5, BPIFA3, OR52J3, RP11-169L17.5, CT47A12, OR5L1, KCNN2, RP11-6L6.2, ZNF442, KCNA2, KDM4E, ITGA1, SLC2AXP1,
AL672296.1, FAM166AP6, BAGE2, CTB-118P15.3, RP1-197J16.2, RAC1P6, TRIM43B, SLC29A4P2, CTB-23I7.3, AL031601.5, POLR2KP1, OR10G5P, RP11-455G16.1, RP11-478C6.4, GOLGA8EP, RP11-448K10.1, RP11-383J24.2, RP11-893G17.4, OR1E2, RP5-879K22.1, TRIM67, XKR4, CDKN2B, U82695.9, RP11-15J23.1
